Kinase: PKN1 (protein kinase N1)
Organism: Homo sapiens
Source: KEA3, PTMsigDB library
Content: substrates from PTMsigDB

Substrates (8):
- HDAC5 (histone deacetylase 5)
- MAPT (microtubule associated protein tau)
- CLIP1 (CAP-Gly domain containing linker protein 1)
- HDAC9 (histone deacetylase 9)
- MEFV (MEFV innate immunity regulator, pyrin)
- H3C1 (H3 clustered histone 1)
- EGFR (epidermal growth factor receptor)
- PKN1 (protein kinase N1)
